# biBET

Organism: Homo sapiens
Source: Probes & Drugs

Targets (4):
- BRD3 (bromodomain containing 3): inhibitor
- BRD2 (bromodomain containing 2): inhibitor
- BRDT (bromodomain testis associated): inhibitor
- BRD4 (bromodomain containing 4): inhibitor
